mitotic spindle
Homo sapiens, miEAA, miRPathDB GO Cellular component mature

microRNAs (14):
- hsa-miR-519b-3p
- hsa-miR-193b-3p
- hsa-miR-615-3p
- hsa-miR-215-5p
- hsa-miR-149-5p
- hsa-miR-99a-3p
- hsa-miR-519a-3p
- hsa-miR-17-5p
- hsa-miR-30c-5p
- hsa-miR-192-5p
- hsa-miR-92a-3p
- hsa-miR-519c-3p
- hsa-miR-324-3p
- hsa-miR-328-3p
